microRNA set: GO0032154 cleavage furrow
Species: Homo sapiens
Database: miEAA, miRWalk GO mature

microRNAs (96):
hsa-let-7a-5p, hsa-let-7b-5p, hsa-let-7e-5p, hsa-let-7g-5p, hsa-miR-1-3p, hsa-miR-100-5p, hsa-miR-101-3p, hsa-miR-103a-3p, hsa-miR-106a-5p, hsa-miR-106b-3p, hsa-miR-10a-5p, hsa-miR-122-5p, hsa-miR-1229-3p, hsa-miR-124-3p, hsa-miR-128-3p, hsa-miR-1296-5p, hsa-miR-132-3p, hsa-miR-133a-3p, hsa-miR-138-5p, hsa-miR-141-3p, hsa-miR-146b-5p, hsa-miR-149-5p, hsa-miR-151a-3p, hsa-miR-155-5p, hsa-miR-15a-5p,
hsa-miR-15b-5p, hsa-miR-16-5p, hsa-miR-17-5p, hsa-miR-181a-5p, hsa-miR-181b-5p, hsa-miR-183-5p, hsa-miR-185-5p, hsa-miR-186-5p, hsa-miR-18a-3p, hsa-miR-192-5p, hsa-miR-193b-3p, hsa-miR-196a-5p, hsa-miR-197-3p, hsa-miR-19b-3p, hsa-miR-200a-3p, hsa-miR-200b-3p, hsa-miR-200c-3p, hsa-miR-20a-5p, hsa-miR-21-5p, hsa-miR-215-5p, hsa-miR-218-5p, hsa-miR-221-3p, hsa-miR-223-3p, hsa-miR-23a-3p, hsa-miR-24-3p,
hsa-miR-25-3p, hsa-miR-26a-5p, hsa-miR-26b-5p, hsa-miR-27a-3p, hsa-miR-296-3p, hsa-miR-302b-3p, hsa-miR-30a-5p, hsa-miR-30c-5p, hsa-mir-31, hsa-miR-31-3p, hsa-miR-31-5p, hsa-miR-3196, hsa-miR-320a-3p, hsa-miR-320c, hsa-miR-324-3p, hsa-miR-324-5p, hsa-miR-331-3p, hsa-miR-335-5p, hsa-miR-34a-5p, hsa-miR-372-3p, hsa-miR-373-3p, hsa-miR-375-3p, hsa-miR-378a-3p, hsa-miR-421, hsa-miR-423-3p,
hsa-miR-423-5p, hsa-miR-425-3p, hsa-miR-429, hsa-miR-455-3p, hsa-miR-484, hsa-miR-505-3p, hsa-miR-615-3p, hsa-miR-652-3p, hsa-miR-7-5p, hsa-miR-744-5p, hsa-miR-769-5p, hsa-miR-877-3p, hsa-miR-877-5p, hsa-miR-9-3p, hsa-miR-9-5p, hsa-miR-92a-3p, hsa-miR-92b-3p, hsa-miR-92b-5p, hsa-miR-940, hsa-miR-96-5p, hsa-miR-99a-5p
